Organism: Homo sapiens
Source: DisGeNET, curated associations
Class: Mental or Behavioral Dysfunction

Associated genes (115):
- DRD2 (dopamine receptor D2): score 0.40; CTD; 1 papers
- OPRM1 (opioid receptor mu 1): score 0.40; CTD; 1 papers
- SLC6A4 (solute carrier family 6 member 4): score 0.40; CTD; 1 papers
- FAAH (fatty acid amide hydrolase): score 0.35; CTD; 2 papers
- CYP2D6 (cytochrome P450 family 2 subfamily D member 6 (gene/pseudogene)): score 0.34; CTD; 1 papers
- CNR1 (cannabinoid receptor 1): score 0.32; CTD; 3 papers
- GRM5 (glutamate metabotropic receptor 5): score 0.32; CTD; 1 papers
- NPY (neuropeptide Y): score 0.32; CTD; 1 papers
- OPRD1 (opioid receptor delta 1): score 0.31; CTD; 2 papers
- SLC22A3 (solute carrier family 22 member 3): score 0.31; CTD; 1 papers
- WDR11 (WD repeat domain 11): score 0.31; CTD; 1 papers
- ADARB2 (adenosine deaminase RNA specific B2 (inactive)): score 0.30; CTD; 1 papers
- ATP1B1 (ATPase Na+/K+ transporting subunit beta 1): score 0.30; CTD; 1 papers
- CDH13 (cadherin 13): score 0.30; CTD; 1 papers
- CFTR (CF transmembrane conductance regulator): score 0.30; CTD; 1 papers
- CHRM2 (cholinergic receptor muscarinic 2): score 0.30; CTD; 1 papers
- CHRNA5 (cholinergic receptor nicotinic alpha 5 subunit): score 0.30; CTD; 1 papers
- DDX1 (DEAD-box helicase 1): score 0.30; CTD; 1 papers
- DNAH8 (dynein axonemal heavy chain 8): score 0.30; CTD; 1 papers
- DOCK1 (dedicator of cytokinesis 1): score 0.30; CTD; 1 papers
- DSCAM (DS cell adhesion molecule): score 0.30; CTD; 1 papers
- EHHADH (enoyl-CoA hydratase and 3-hydroxyacyl CoA dehydrogenase): score 0.30; CTD; 1 papers
- ETV6 (ETS variant transcription factor 6): score 0.30; CTD; 1 papers
- FHIT (fragile histidine triad diadenosine triphosphatase): score 0.30; CTD; 1 papers
- GRIA4 (glutamate ionotropic receptor AMPA type subunit 4): score 0.30; CTD; 1 papers
- GRIK2 (glutamate ionotropic receptor kainate type subunit 2): score 0.30; CTD; 1 papers
- GRM7 (glutamate metabotropic receptor 7): score 0.30; CTD; 1 papers
- INSR (insulin receptor): score 0.30; CTD; 1 papers
- AFF3 (ALF transcription elongation factor 3): score 0.30; CTD; 1 papers
- ABLIM1 (actin binding LIM protein 1): score 0.30; CTD; 1 papers
- MSRA (methionine sulfoxide reductase A): score 0.30; CTD; 1 papers
- MYO6 (myosin VI): score 0.30; CTD; 1 papers
- NRCAM (neuronal cell adhesion molecule): score 0.30; CTD; 1 papers
- PBX1 (PBX homeobox 1): score 0.30; CTD; 1 papers
- PDE1C (phosphodiesterase 1C): score 0.30; CTD; 1 papers
- PMAIP1 (phorbol-12-myristate-13-acetate-induced protein 1): score 0.30; CTD; 1 papers
- PRKCE (protein kinase C epsilon): score 0.30; CTD; 1 papers
- PRKCH (protein kinase C eta): score 0.30; CTD; 1 papers
- QSOX1 (quiescin sulfhydryl oxidase 1): score 0.30; CTD; 1 papers
- RAD51B (RAD51 paralog B): score 0.30; CTD; 1 papers
- SLC10A2 (solute carrier family 10 member 2): score 0.30; CTD; 1 papers
- EIPR1 (EARP complex and GARP complex interacting protein 1): score 0.30; CTD; 1 papers
- CSRP3 (cysteine and glycine rich protein 3): score 0.30; CTD; 1 papers
- BCAR3 (BCAR3 adaptor protein, NSP family member): score 0.30; CTD; 1 papers
- MKNK1 (MAPK interacting serine/threonine kinase 1): score 0.30; CTD; 1 papers
- PRPF4 (pre-mRNA splicing tri-snRNP complex factor PRPF4): score 0.30; CTD; 1 papers
- PIWIL1 (piwi like RNA-mediated gene silencing 1): score 0.30; CTD; 1 papers
- NRXN3 (neurexin 3): score 0.30; CTD; 1 papers
- AKAP7 (A-kinase anchoring protein 7): score 0.30; CTD; 1 papers
- CXCL14 (C-X-C motif chemokine ligand 14): score 0.30; CTD; 1 papers
- CHD1L (chromodomain helicase DNA binding protein 1 like): score 0.30; CTD; 1 papers
- SLK (STE20 like kinase): score 0.30; CTD; 1 papers
- FARP1 (FERM, ARH/RhoGEF and pleckstrin domain protein 1): score 0.30; CTD; 1 papers
- PATJ (PATJ crumbs cell polarity complex component): score 0.30; CTD; 1 papers
- ABCC4 (ATP binding cassette subfamily C member 4 (PEL blood group)): score 0.30; CTD; 1 papers
- KLF12 (KLF transcription factor 12): score 0.30; CTD; 1 papers
- PLA2R1 (phospholipase A2 receptor 1): score 0.30; CTD; 1 papers
- LIMCH1 (LIM and calponin homology domains 1): score 0.30; CTD; 1 papers
- SAMD4A (sterile alpha motif domain containing 4A): score 0.30; CTD; 1 papers
- XPO6 (exportin 6): score 0.30; CTD; 1 papers
- FKBP15 (FKBP prolyl isomerase family member 15): score 0.30; CTD; 1 papers
- SYNE1 (spectrin repeat containing nuclear envelope protein 1): score 0.30; CTD; 1 papers
- RHBDD3 (rhomboid domain containing 3): score 0.30; CTD; 1 papers
- TIAM2 (TIAM Rac1 associated GEF 2): score 0.30; CTD; 1 papers
- FAM184B (family with sequence similarity 184 member B): score 0.30; CTD; 1 papers
- CTNNA3 (catenin alpha 3): score 0.30; CTD; 1 papers
- CD274 (CD274 molecule): score 0.30; CTD; 1 papers
- NME7 (NME/NM23 family member 7): score 0.30; CTD; 1 papers
- POLR1D (RNA polymerase I and III subunit D): score 0.30; CTD; 1 papers
- SLC45A2 (solute carrier family 45 member 2): score 0.30; CTD; 1 papers
- MPC1 (mitochondrial pyruvate carrier 1): score 0.30; CTD; 1 papers
- CHCHD3 (coiled-coil-helix-coiled-coil-helix domain containing 3): score 0.30; CTD; 1 papers
- APPL2 (adaptor protein, phosphotyrosine interacting with PH domain and leucine zipper 2): score 0.30; CTD; 1 papers
- CCDC91 (coiled-coil domain containing 91): score 0.30; CTD; 1 papers
- PACS1 (phosphofurin acidic cluster sorting protein 1): score 0.30; CTD; 1 papers
- FRMD4A (FERM domain containing 4A): score 0.30; CTD; 1 papers
- PARVA (parvin alpha): score 0.30; CTD; 1 papers
- MYO5C (myosin VC): score 0.30; CTD; 1 papers
- TENM2 (teneurin transmembrane protein 2): score 0.30; CTD; 1 papers
- GBA3 (glucosylceramidase beta 3 (gene/pseudogene)): score 0.30; CTD; 1 papers
- XYLT1 (xylosyltransferase 1): score 0.30; CTD; 1 papers
- CSMD1 (CUB and Sushi multiple domains 1): score 0.30; CTD; 1 papers
- CDCP1 (CUB domain containing protein 1): score 0.30; CTD; 1 papers
- PCDH15 (protocadherin related 15): score 0.30; CTD; 1 papers
- FAM184A (family with sequence similarity 184 member A): score 0.30; CTD; 1 papers
- ZNF385D (zinc finger protein 385D): score 0.30; CTD; 1 papers
- TTC21B (tetratricopeptide repeat domain 21B): score 0.30; CTD; 1 papers
- THSD4 (thrombospondin type 1 domain containing 4): score 0.30; CTD; 1 papers
- SEMA6D (semaphorin 6D): score 0.30; CTD; 1 papers
- CSRNP3 (cysteine and serine rich nuclear protein 3): score 0.30; CTD; 1 papers
- ZNF606 (zinc finger protein 606): score 0.30; CTD; 1 papers
- FHOD3 (formin homology 2 domain containing 3): score 0.30; CTD; 1 papers
- COLEC12 (collectin subfamily member 12): score 0.30; CTD; 1 papers
- LRMDA (leucine rich melanocyte differentiation associated): score 0.30; CTD; 1 papers
- RTL6 (retrotransposon Gag like 6): score 0.30; CTD; 1 papers
- HYCC1 (hyccin PI4KA lipid kinase complex subunit 1): score 0.30; CTD; 1 papers
- AGBL4 (AGBL carboxypeptidase 4): score 0.30; CTD; 1 papers
- ZNF804A (zinc finger protein 804A): score 0.30; CTD; 1 papers
- CADPS2 (calcium dependent secretion activator 2): score 0.30; CTD; 1 papers
- SLC2A13 (solute carrier family 2 member 13): score 0.30; CTD; 1 papers
- XKR4 (XK related 4): score 0.30; CTD; 1 papers
- CSMD3 (CUB and Sushi multiple domains 3): score 0.30; CTD; 1 papers
- ANO4 (anoctamin 4): score 0.30; CTD; 1 papers
- BPIFA2 (BPI fold containing family A member 2): score 0.30; CTD; 1 papers
- MACROD2 (mono-ADP ribosylhydrolase 2): score 0.30; CTD; 1 papers
- MPP7 (MAGUK p55 scaffold protein 7): score 0.30; CTD; 1 papers
- SPMIP5 (sperm microtubule inner protein 5): score 0.30; CTD; 1 papers
- LDLRAD3 (low density lipoprotein receptor class A domain containing 3): score 0.30; CTD; 1 papers
- OR51E1 (olfactory receptor family 51 subfamily E member 1): score 0.30; CTD; 1 papers
- C19orf18 (chromosome 19 open reading frame 18): score 0.30; CTD; 1 papers
- ZNF366 (zinc finger protein 366): score 0.30; CTD; 1 papers
- CERS6 (ceramide synthase 6): score 0.30; CTD; 1 papers
- HSPA12A (heat shock protein family A (Hsp70) member 12A): score 0.30; CTD; 1 papers
- TMPRSS7 (transmembrane serine protease 7): score 0.30; CTD; 1 papers
- C5orf63 (chromosome 5 open reading frame 63): score 0.30; CTD; 1 papers

Disease: Drug abuse
UMLS: C0013146
